Organism: Homo sapiens
Source: Human Protein Atlas (part 1 of 4)

Genes (2411):
- APOE: (cell type enhanced, 6740.1 nCPM)
- COL20A1: (group enriched, 107.0 nCPM)
- GDF5: (cell type enhanced, 10.2 nCPM)
- ITGAX: (cell type enhanced, 386.4 nCPM)
- MED20: (group enriched, 4.8 nCPM)
- PIP4K2B: (group enriched, 34.7 nCPM)
- PIANP: (cell type enhanced, 26.6 nCPM)
- SALL3: (cell type enhanced, 72.8 nCPM)
- CDC42EP2: (group enriched, 17.4 nCPM)
- HCN3: (cell type enhanced, 5.7 nCPM)
- GPC6: (cell type enhanced, 3669.2 nCPM)
- IGSF21: (group enriched, 313.0 nCPM)
- TCP10L: (cell type enhanced, 88.1 nCPM)
- BMERB1 (bMERB domain containing 1): (cell type enhanced, 156.3 nCPM)
- TMPRSS5: (cell type enhanced, 40.8 nCPM)
- HGF: (cell type enhanced, 93.0 nCPM)
- PCDH7 (protocadherin 7): (cell type enhanced, 1332.9 nCPM)
- NEIL2: (cell type enhanced, 9.0 nCPM)
- ZNF98: (cell type enhanced, 406.3 nCPM)
- HILPDA: (cell type enhanced, 29.6 nCPM)
- NMNAT2: (cell type enhanced, 149.4 nCPM)
- BRINP2: (cell type enhanced, 175.9 nCPM)
- TAL1: (cell type enhanced, 159.2 nCPM)
- CP: (cell type enhanced, 898.5 nCPM)
- CD4: (cell type enhanced, 130.8 nCPM)
- BEND6: (cell type enhanced, 68.9 nCPM)
- MGAT4A: (cell type enhanced, 851.4 nCPM)
- AJAP1: (cell type enhanced, 74.7 nCPM)
- SYT6: (cell type enhanced, 127.0 nCPM)
- CNTN6: (cell type enhanced, 144.9 nCPM)
- PDCD4: (cell type enhanced, 1128.2 nCPM)
- CPE: (cell type enhanced, 1119.3 nCPM)
- CYP2J2: (cell type enhanced, 146.0 nCPM)
- BOLA2B: (cell type enhanced, 11.5 nCPM)
- CCDC85A: (group enriched, 69.9 nCPM)
- GABRA4: (group enriched, 131.4 nCPM)
- CHTF8: (cell type enhanced, 19.9 nCPM)
- KLF13: (cell type enhanced, 76.4 nCPM)
- DET1: (cell type enhanced, 13.2 nCPM)
- LRRC4B (leucine rich repeat containing 4B): (cell type enhanced, 77.3 nCPM)
- DRP2 (dystrophin related protein 2): (group enriched, 21.7 nCPM)
- COLEC12: (cell type enhanced, 544.4 nCPM)
- PDZD4: (cell type enhanced, 17.5 nCPM)
- TENM2: (cell type enhanced, 890.1 nCPM)
- ZDHHC21: (cell type enhanced, 366.2 nCPM)
- SCN8A (sodium voltage-gated channel alpha subunit 8): (cell type enhanced, 152.4 nCPM)
- CRABP1: (cell type enriched, 3412.2 nCPM)
- VAT1L: (cell type enhanced, 677.3 nCPM)
- SDK1: (cell type enhanced, 2575.6 nCPM)
- PCDH8: (cell type enhanced, 25.6 nCPM)
- ENSG00000269547: (cell type enhanced, 1.7 nCPM)
- ATF6B: (cell type enhanced, 36.8 nCPM)
- FAM13A: (cell type enhanced, 1236.3 nCPM)
- TSPAN7: (cell type enhanced, 432.9 nCPM)
- PANX2: (cell type enhanced, 43.1 nCPM)
- APPL2: (cell type enhanced, 417.1 nCPM)
- HLA-DOA: (cell type enhanced, 20.0 nCPM)
- GFRA3: (group enriched, 74.9 nCPM)
- WASF3: (cell type enhanced, 408.3 nCPM)
- GBGT1: (cell type enhanced, 16.4 nCPM)
- HSPA1B: (group enriched, 551.8 nCPM)
- CADM3: (group enriched, 132.1 nCPM)
- LILRB4: (cell type enriched, 139.1 nCPM)
- ENSG00000255639: (cell type enhanced, 28.0 nCPM)
- CSMD1 (CUB and Sushi multiple domains 1): (group enriched, 7057.9 nCPM)
- CTNND2: (cell type enhanced, 4013.2 nCPM)
- FEZ1: (cell type enhanced, 349.9 nCPM)
- TMIGD3: (group enriched, 152.9 nCPM)
- RPS6KA2: (cell type enhanced, 1046.9 nCPM)
- NIM1K: (cell type enhanced, 73.0 nCPM)
- POU3F2: (cell type enhanced, 96.1 nCPM)
- DCAF7: (cell type enhanced, 91.9 nCPM)
- TMTC2 (transmembrane O-mannosyltransferase targeting cadherins 2): (cell type enhanced, 2383.5 nCPM)
- BGLAP: (cell type enhanced, 2.9 nCPM)
- CDC14B: (cell type enhanced, 402.2 nCPM)
- ZNF532: (cell type enhanced, 381.4 nCPM)
- MOS: (cell type enhanced, 1.9 nCPM)
- SPATA13: (cell type enhanced, 251.3 nCPM)
- TIMM23B: (cell type enhanced, 63.1 nCPM)
- CHMP4A: (group enriched, 19.8 nCPM)
- SLC24A2: (cell type enhanced, 3412.9 nCPM)
- KLRC3: (cell type enriched, 64.0 nCPM)
- CYP21A2: (cell type enhanced, 1.3 nCPM)
- CPEB2: (cell type enhanced, 397.7 nCPM)
- FAM222A: (cell type enhanced, 106.7 nCPM)
- BTBD17: (cell type enhanced, 28.9 nCPM)
- ACP7: (group enriched, 11.4 nCPM)
- FAM110B (family with sequence similarity 110 member B): (cell type enhanced, 418.8 nCPM)
- ANO8: (cell type enhanced, 111.1 nCPM)
- SLC16A1: (cell type enhanced, 56.0 nCPM)
- KIF6: (group enriched, 325.1 nCPM)
- MATN2: (cell type enhanced, 269.7 nCPM)
- DCP1B (decapping mRNA 1B): (cell type enhanced, 98.6 nCPM)
- KNDC1: (cell type enhanced, 162.3 nCPM)
- NEU4: (cell type enriched, 84.8 nCPM)
- NKAIN4: (cell type enhanced, 120.2 nCPM)
- ADORA1: (cell type enhanced, 60.9 nCPM)
- SIX6: (group enriched, 152.6 nCPM)
- RGMA: (cell type enhanced, 288.7 nCPM)
- NELL1: (cell type enhanced, 388.7 nCPM)
- PRAG1 (PEAK1 related, kinase-activating pseudokinase 1): (cell type enhanced, 73.0 nCPM)
- PCDH20: (group enriched, 45.5 nCPM)
- FAM237B: (group enriched, 14.1 nCPM)
- CRYAA: (cell type enriched, 1.5 nCPM)
- RUFY4 (RUN and FYVE domain containing 4): (cell type enhanced, 15.5 nCPM)
- GTF2H1: (cell type enhanced, 48.9 nCPM)
- DDX51: (group enriched, 12.6 nCPM)
- SOX2: (cell type enhanced, 2.8 nCPM)
- GPR137C: (cell type enhanced, 140.3 nCPM)
- GPSM3: (cell type enhanced, 32.0 nCPM)
- MRO: (cell type enhanced, 47.3 nCPM)
- FAM107A (family with sequence similarity 107 member A): (cell type enhanced, 209.0 nCPM)
- CD86: (group enriched, 365.5 nCPM)
- IBSP: (cell type enhanced, 1.5 nCPM)
- IBTK: (group enriched, 184.5 nCPM)
- MEF2A: (cell type enhanced, 3037.3 nCPM)
- ANK3: (cell type enhanced, 2382.8 nCPM)
- ZNHIT3: (cell type enhanced, 21.5 nCPM)
- SLC15A3: (cell type enhanced, 204.6 nCPM)
- PCDHGB4: (group enriched, 9.2 nCPM)
- SHISA6: (cell type enhanced, 268.3 nCPM)
- GPX3: (cell type enhanced, 2922.6 nCPM)
- ZNF334: (cell type enhanced, 60.5 nCPM)
- MISO1: (cell type enhanced, 27.2 nCPM)
- PCDH11X: (cell type enhanced, 323.3 nCPM)
- EPB41L2 (erythrocyte membrane protein band 4.1 like 2): (cell type enhanced, 1812.6 nCPM)
- ARL17B: (group enriched, 213.2 nCPM)
- CDH19: (cell type enriched, 3711.8 nCPM)
- CARD18: (cell type enhanced, 113.5 nCPM)
- ZNF483: (cell type enhanced, 339.5 nCPM)
- CDH8: (cell type enhanced, 163.7 nCPM)
- GRIK5: (cell type enhanced, 46.9 nCPM)
- SLC15A2: (cell type enhanced, 206.0 nCPM)
- SLC7A14: (cell type enhanced, 103.9 nCPM)
- IFNA13: (cell type enriched, 3.0 nCPM)
- GINS3: (group enriched, 232.7 nCPM)
- FGFBP3: (cell type enhanced, 21.9 nCPM)
- MAGED4B: (group enriched, 1.2 nCPM)
- LGI4 (leucine rich repeat LGI family member 4): (cell type enhanced, 722.2 nCPM)
- EVI5L: (cell type enhanced, 92.8 nCPM)
- PIGS: (cell type enhanced, 17.4 nCPM)
- VIM: (cell type enhanced, 6803.6 nCPM)
- SOX10: (group enriched, 183.6 nCPM)
- CELF6: (group enriched, 1.1 nCPM)
- PLEKHM1 (pleckstrin homology and RUN domain containing M1): (cell type enhanced, 27.8 nCPM)
- SCRIB (scribble planar cell polarity protein): (cell type enhanced, 38.8 nCPM)
- TLR5: (cell type enhanced, 75.6 nCPM)
- CRYBA1: (cell type enhanced, 6.3 nCPM)
- OR2H2: (group enriched, 6.7 nCPM)
- C10orf90: (cell type enriched, 1102.3 nCPM)
- SLC48A1: (cell type enhanced, 142.3 nCPM)
- EGLN1: (cell type enhanced, 95.8 nCPM)
- EVI2A: (cell type enhanced, 74.3 nCPM)
- TNC: (cell type enhanced, 621.4 nCPM)
- FAM184A: (cell type enhanced, 334.5 nCPM)
- RNF144A: (cell type enhanced, 493.7 nCPM)
- PON2: (cell type enhanced, 476.2 nCPM)
- DNER: (cell type enhanced, 644.2 nCPM)
- HES5: (cell type enriched, 87.3 nCPM)
- CNP: (cell type enriched, 842.6 nCPM)
- NDRG2: (cell type enhanced, 797.1 nCPM)
- RAB30: (cell type enhanced, 128.2 nCPM)
- COL9A2: (cell type enhanced, 424.7 nCPM)
- CHN1: (cell type enhanced, 439.2 nCPM)
- BMPR1B (bone morphogenetic protein receptor type 1B): (cell type enhanced, 1242.3 nCPM)
- DCAF11: (cell type enhanced, 14.1 nCPM)
- LEFTY2: (cell type enhanced, 1.1 nCPM)
- TRIM27: (cell type enhanced, 62.6 nCPM)
- TRPM2 (transient receptor potential cation channel subfamily M member 2): (cell type enhanced, 177.7 nCPM)
- NPVF (neuropeptide VF precursor): (cell type enriched, 334.5 nCPM)
- B3GAT1: (cell type enhanced, 144.8 nCPM)
- DAB1: (cell type enhanced, 1218.2 nCPM)
- LAMP5: (cell type enhanced, 92.0 nCPM)
- TUBGCP5: (cell type enhanced, 42.1 nCPM)
- SLC9A9: (cell type enhanced, 1383.3 nCPM)
- ANKRD44: (cell type enhanced, 1514.8 nCPM)
- COL22A1: (cell type enhanced, 230.1 nCPM)
- B4GALNT1: (cell type enhanced, 20.8 nCPM)
- KLHL4: (cell type enhanced, 325.6 nCPM)
- GET4: (group enriched, 27.1 nCPM)
- LY86: (group enriched, 604.7 nCPM)
- FDFT1: (cell type enhanced, 137.3 nCPM)
- ARHGAP27: (cell type enhanced, 77.8 nCPM)
- INSYN2B: (cell type enhanced, 143.2 nCPM)
- SYN2: (cell type enhanced, 181.6 nCPM)
- TMEM145 (transmembrane protein 145): (cell type enhanced, 26.9 nCPM)
- BORCS5: (group enriched, 144.1 nCPM)
- SPOUT1: (cell type enhanced, 25.9 nCPM)
- RYR3: (cell type enhanced, 1440.6 nCPM)
- DNAJC6: (cell type enhanced, 1219.5 nCPM)
- GIMAP1: (cell type enriched, 36.5 nCPM)
- PMEPA1: (cell type enhanced, 476.6 nCPM)
- CEACAM21 (CEA cell adhesion molecule 21): (cell type enhanced, 35.5 nCPM)
- SLC27A6 (solute carrier family 27 member 6): (cell type enhanced, 228.1 nCPM)
- ST3GAL5: (cell type enhanced, 618.4 nCPM)
- SLC4A7: (cell type enhanced, 618.3 nCPM)
- DENND11: (cell type enhanced, 184.9 nCPM)
- RBFOX2: (cell type enhanced, 348.1 nCPM)
- NUAK1: (cell type enhanced, 186.8 nCPM)
- OXR1: (cell type enhanced, 1319.2 nCPM)
- NPFFR1: (group enriched, 54.8 nCPM)
- CAMK2G: (cell type enhanced, 637.6 nCPM)
- FGD2: (group enriched, 284.7 nCPM)
- ENTPD1 (ectonucleoside triphosphate diphosphohydrolase 1): (cell type enhanced, 633.7 nCPM)
- SLC39A11: (cell type enhanced, 570.7 nCPM)
- SYNDIG1: (cell type enriched, 2387.0 nCPM)
- HNRNPL (heterogeneous nuclear ribonucleoprotein L): (cell type enhanced, 66.4 nCPM)
- PDE8A: (cell type enhanced, 1223.4 nCPM)
- CEND1: (cell type enhanced, 28.5 nCPM)
- MRM2: (group enriched, 12.4 nCPM)
- PSMA1: (cell type enhanced, 375.5 nCPM)
- MICALL2: (cell type enhanced, 158.0 nCPM)
- TMEM196: (cell type enhanced, 104.8 nCPM)
- CLRN1: (cell type enriched, 102.1 nCPM)
- GIMAP8: (group enriched, 88.1 nCPM)
- SLC1A2: (cell type enriched, 6365.0 nCPM)
- MLC1: (cell type enhanced, 156.0 nCPM)
- TMEM59L: (cell type enhanced, 71.5 nCPM)
- TM6SF2: (group enriched, 3.8 nCPM)
- GRIA3: (cell type enhanced, 499.3 nCPM)
- MYRIP: (cell type enhanced, 1570.3 nCPM)
- PRSS56: (group enriched, 50.2 nCPM)
- ZIC3: (group enriched, 23.8 nCPM)
- ST6GAL1 (ST6 beta-galactoside alpha-2,6-sialyltransferase 1): (cell type enhanced, 2267.8 nCPM)
- DGAT1: (cell type enhanced, 23.7 nCPM)
- SH3PXD2B: (cell type enhanced, 404.4 nCPM)
- RTP5: (group enriched, 27.1 nCPM)
- STING1: (cell type enhanced, 30.7 nCPM)
- JAM3: (cell type enhanced, 383.7 nCPM)
- LRFN5: (cell type enhanced, 467.2 nCPM)
- ABI2: (cell type enhanced, 466.3 nCPM)
- GRIN2C: (cell type enhanced, 148.6 nCPM)
- BEND4: (cell type enhanced, 32.3 nCPM)
- MBIP: (cell type enhanced, 243.4 nCPM)
- MCF2L: (cell type enhanced, 376.6 nCPM)
- GLIS2: (cell type enhanced, 8.0 nCPM)
- PCDHGA6: (group enriched, 10.6 nCPM)
- OPRM1: (cell type enhanced, 152.3 nCPM)
- SAMD5: (cell type enhanced, 484.5 nCPM)
- TENM3: (cell type enhanced, 1089.8 nCPM)
- DUSP16: (cell type enhanced, 217.5 nCPM)
- CNTNAP2: (cell type enhanced, 1222.4 nCPM)
- ADGRB1: (group enriched, 112.7 nCPM)
- TSPOAP1: (cell type enhanced, 90.1 nCPM)
- C2orf80: (cell type enhanced, 44.7 nCPM)
- NTSR2: (cell type enriched, 55.0 nCPM)
- MAPK11: (cell type enhanced, 27.6 nCPM)
- CSDC2: (cell type enhanced, 86.5 nCPM)
- CLSTN3: (cell type enhanced, 17.5 nCPM)
- TAL2: (cell type enhanced, 3.2 nCPM)
- ASCL1: (cell type enhanced, 86.0 nCPM)
- GAB3: (cell type enhanced, 158.1 nCPM)
- KY: (cell type enhanced, 48.0 nCPM)
- CIITA: (cell type enhanced, 213.7 nCPM)
- INSC: (cell type enhanced, 117.2 nCPM)
- C2CD4C: (cell type enhanced, 8.6 nCPM)
- ANGPTL7: (group enriched, 44.3 nCPM)
- RCAN1: (cell type enhanced, 86.1 nCPM)
- PDE8B: (cell type enhanced, 344.4 nCPM)
- DBX2: (group enriched, 21.8 nCPM)
- MINAR1: (cell type enhanced, 64.3 nCPM)
- JAKMIP1: (group enriched, 57.5 nCPM)
- LAMA4: (cell type enhanced, 649.3 nCPM)
- PCDHA3: (cell type enhanced, 3.5 nCPM)
- HAPLN2: (cell type enriched, 333.4 nCPM)
- FAM47E: (cell type enhanced, 21.0 nCPM)
- FUT8: (cell type enhanced, 1154.6 nCPM)
- PCDHB1: (cell type enhanced, 3.1 nCPM)
- PDGFRA: (group enriched, 296.2 nCPM)
- OTOGL: (cell type enhanced, 70.5 nCPM)
- SLC38A3: (cell type enhanced, 79.0 nCPM)
- TMEM255A: (cell type enhanced, 48.2 nCPM)
- TMEM169: (cell type enhanced, 23.7 nCPM)
- KCNIP4: (group enriched, 6714.5 nCPM)
- OTUD1: (cell type enhanced, 33.7 nCPM)
- PTPRCAP: (cell type enhanced, 7.4 nCPM)
- ID3: (cell type enhanced, 122.8 nCPM)
- SEZ6L (seizure related 6 homolog like): (cell type enhanced, 849.9 nCPM)
- C1QL2: (group enriched, 51.9 nCPM)
- ZNF280B: (group enriched, 14.6 nCPM)
- IGSF11: (cell type enhanced, 449.8 nCPM)
- PLPPR5: (group enriched, 191.4 nCPM)
- ACAD11: (group enriched, 90.0 nCPM)
- TMEM179: (group enriched, 18.4 nCPM)
- PLA2G4B: (group enriched, 22.5 nCPM)
- ZEB1: (cell type enhanced, 1229.1 nCPM)
- TBC1D10A: (cell type enhanced, 82.9 nCPM)
- RAD50 (RAD50 double strand break repair protein): (group enriched, 124.0 nCPM)
- NEO1: (cell type enhanced, 518.2 nCPM)
- MANBA: (cell type enhanced, 413.5 nCPM)
- SMIM10L1: (cell type enhanced, 21.3 nCPM)
- ZNF223: (group enriched, 8.1 nCPM)
- FGF2: (cell type enhanced, 177.9 nCPM)
- CARD9: (cell type enriched, 22.7 nCPM)
- LRIT3: (group enriched, 17.7 nCPM)
- PCDH15: (cell type enhanced, 4341.5 nCPM)
- SPOCK1: (cell type enhanced, 1142.6 nCPM)
- FAM149A: (cell type enhanced, 619.6 nCPM)
- BKGD: (cell type enhanced, 53.5 nCPM)
- KCNK10: (cell type enhanced, 53.0 nCPM)
- ABR (ABR activator of RhoGEF and GTPase): (cell type enriched, 900.3 nCPM)
- SEMA3G: (cell type enhanced, 25.4 nCPM)
- BMP2K: (cell type enhanced, 1141.1 nCPM)
- CYP1B1: (cell type enhanced, 256.8 nCPM)
- IL17RC: (group enriched, 29.3 nCPM)
- RHOJ: (cell type enhanced, 327.9 nCPM)
- LILRA1: (group enriched, 16.1 nCPM)
- CNTN4: (cell type enhanced, 1263.3 nCPM)
- CDC42EP4: (cell type enhanced, 789.5 nCPM)
- GNG10: (cell type enhanced, 26.0 nCPM)
- ARHGEF6 (Rac/Cdc42 guanine nucleotide exchange factor 6): (cell type enhanced, 250.7 nCPM)
- SYNM (synemin): (cell type enhanced, 240.3 nCPM)
- CPOX: (group enriched, 27.9 nCPM)
- MDFIC2: (cell type enhanced, 5.4 nCPM)
- EFNA5: (cell type enhanced, 1942.0 nCPM)
- ERBB3 (erb-b2 receptor tyrosine kinase 3): (cell type enhanced, 307.1 nCPM)
- ABCA2: (cell type enriched, 498.4 nCPM)
- EGFL8: (group enriched, 15.0 nCPM)
- EDNRB: (cell type enhanced, 304.8 nCPM)
- KCNJ9: (cell type enhanced, 9.8 nCPM)
- HS3ST5: (cell type enhanced, 676.4 nCPM)
- DNM3: (cell type enhanced, 2116.5 nCPM)
- ACBD7 (acyl-CoA binding domain containing 7): (cell type enhanced, 34.7 nCPM)
- VPS52: (cell type enhanced, 27.2 nCPM)
- LENG9: (cell type enhanced, 23.1 nCPM)
- WBP1: (group enriched, 29.1 nCPM)
- CATSPERQ: (group enriched, 3.3 nCPM)
- SDC3: (cell type enhanced, 195.0 nCPM)
- LRRC7: (group enriched, 1214.3 nCPM)
- LCNL1: (cell type enhanced, 156.6 nCPM)
- CORO2B: (cell type enhanced, 163.6 nCPM)
- FAXC: (cell type enhanced, 81.1 nCPM)
- SLC35F1: (cell type enriched, 2098.8 nCPM)
- QRICH1: (group enriched, 48.1 nCPM)
- MTMR10: (group enriched, 159.3 nCPM)
- DSEL: (group enriched, 155.5 nCPM)
- CCDC125: (cell type enhanced, 63.0 nCPM)
- DIPK2A: (cell type enhanced, 263.2 nCPM)
- RASL10B: (cell type enhanced, 20.5 nCPM)
- DCX (doublecortin): (cell type enhanced, 53.5 nCPM)
- PXK: (cell type enhanced, 824.6 nCPM)
- ENO1: (cell type enhanced, 2322.9 nCPM)
- TNFSF12: (cell type enhanced, 21.9 nCPM)
- KIF21B: (cell type enhanced, 101.1 nCPM)
- MADCAM1: (cell type enhanced, 25.6 nCPM)
- RWDD3: (cell type enhanced, 52.4 nCPM)
- FLRT1: (cell type enhanced, 29.0 nCPM)
- HSD17B3 (hydroxysteroid 17-beta dehydrogenase 3): (cell type enriched, 79.2 nCPM)
- SEMA5A: (cell type enhanced, 1407.8 nCPM)
- PRX: (cell type enhanced, 100.9 nCPM)
- DENND3 (DENN domain containing 3): (cell type enhanced, 303.4 nCPM)
- RGR: (group enriched, 1640.1 nCPM)
- TMX2: (group enriched, 53.0 nCPM)
- ATP13A4: (cell type enhanced, 640.7 nCPM)
- LGR6: (group enriched, 631.9 nCPM)
- FGFBP2: (group enriched, 112.0 nCPM)
- TTLL7: (cell type enriched, 1906.9 nCPM)
- NRG2: (cell type enhanced, 201.7 nCPM)
- RELN: (group enriched, 204.3 nCPM)
- CNTN2: (cell type enriched, 426.7 nCPM)
- TNKS: (cell type enhanced, 525.9 nCPM)
- SIGLEC8: (group enriched, 57.4 nCPM)
- SLC35G1: (cell type enhanced, 62.5 nCPM)
- CYBB: (cell type enhanced, 358.1 nCPM)
- LGI1: (cell type enhanced, 284.9 nCPM)
- FAP: (group enriched, 202.8 nCPM)
- TMTC4: (cell type enriched, 245.3 nCPM)
- HYCC1: (cell type enhanced, 570.7 nCPM)
- SLC7A10: (group enriched, 58.8 nCPM)
- KCNQ2: (group enriched, 100.2 nCPM)
- C10orf105: (cell type enhanced, 12.0 nCPM)
- NRXN1: (cell type enhanced, 6784.3 nCPM)
- RNF187: (cell type enhanced, 21.5 nCPM)
- NPTX2: (cell type enhanced, 164.3 nCPM)
- CPEB1: (cell type enhanced, 156.8 nCPM)
- HHIPL1: (cell type enhanced, 39.4 nCPM)
- NOD1: (cell type enhanced, 221.8 nCPM)
- CCDC144A: (group enriched, 62.6 nCPM)
- TNK2: (cell type enhanced, 391.1 nCPM)
- COL4A5: (cell type enhanced, 815.8 nCPM)
- POLR2F: (cell type enhanced, 628.1 nCPM)
- BEX1: (cell type enhanced, 445.5 nCPM)
- EEF2K: (cell type enhanced, 60.0 nCPM)
- ABHD16A: (group enriched, 24.3 nCPM)
- PRICKLE2: (cell type enhanced, 1663.4 nCPM)
- TNR: (group enriched, 4300.5 nCPM)
- SMN2: (cell type enhanced, 12.0 nCPM)
- OLR1: (group enriched, 441.5 nCPM)
- CDC42: (cell type enhanced, 123.1 nCPM)
- HEPN1: (cell type enriched, 250.7 nCPM)
- ZNF713: (group enriched, 47.4 nCPM)
- LMNTD1: (cell type enhanced, 317.7 nCPM)
- GRID1: (cell type enhanced, 785.6 nCPM)
- CTIF: (cell type enhanced, 165.2 nCPM)
- ERBIN: (cell type enhanced, 1371.3 nCPM)
- RASSF4: (cell type enhanced, 303.0 nCPM)
- TMEM271: (group enriched, 5.8 nCPM)
- BABAM1: (cell type enhanced, 22.2 nCPM)
- NLRP3: (group enriched, 66.5 nCPM)
- TOGARAM2 (TOG array regulator of axonemal microtubules 2): (cell type enhanced, 433.4 nCPM)
- SPECC1: (cell type enhanced, 313.2 nCPM)
- PLCG2: (group enriched, 346.3 nCPM)
- NUP160: (cell type enhanced, 89.2 nCPM)
- PAX6: (group enriched, 477.0 nCPM)
- CADM2: (group enriched, 6102.9 nCPM)
- FMNL2: (cell type enhanced, 2683.0 nCPM)
- ZNF773: (cell type enhanced, 7.7 nCPM)
- RORB (RAR related orphan receptor B): (group enriched, 736.2 nCPM)
- ZDHHC9 (zDHHC palmitoyltransferase 9): (cell type enhanced, 224.4 nCPM)
- KANK4: (cell type enhanced, 67.3 nCPM)
- APLP1: (cell type enhanced, 626.1 nCPM)
- KAT6B: (group enriched, 191.2 nCPM)
- TRIM2: (cell type enhanced, 1616.1 nCPM)
- KIAA0930: (cell type enhanced, 261.2 nCPM)
- PCDHGA12: (cell type enhanced, 2.8 nCPM)
- PKP4: (cell type enhanced, 1268.3 nCPM)
- LILRA2: (group enriched, 34.6 nCPM)
- ARHGAP25: (cell type enhanced, 413.5 nCPM)
- MRNIP (MRN complex interacting protein): (group enriched, 33.6 nCPM)
- OR2M4: (cell type enhanced, 3.4 nCPM)
- PCDHB15: (cell type enhanced, 10.9 nCPM)
- FPGT: (cell type enhanced, 68.2 nCPM)
- SLITRK3: (group enriched, 36.3 nCPM)
- TBC1D22A: (cell type enhanced, 865.1 nCPM)
- ELOVL2: (group enriched, 278.5 nCPM)
- RFX1: (cell type enhanced, 24.0 nCPM)
- DLL1: (cell type enhanced, 36.7 nCPM)
- ARHGAP31: (cell type enhanced, 585.0 nCPM)
- TBC1D30: (cell type enhanced, 28.3 nCPM)
- TMEM265 (transmembrane protein 265): (group enriched, 11.6 nCPM)
- TMEM74: (group enriched, 64.2 nCPM)
- OR4F15: (group enriched, 1.4 nCPM)
- OLIG1: (cell type enriched, 701.1 nCPM)
- HSPA1A: (group enriched, 1396.3 nCPM)
- PALM2AKAP2: (cell type enhanced, 987.2 nCPM)
- ZNF708: (cell type enhanced, 277.3 nCPM)
- PHLPP1: (cell type enhanced, 2127.7 nCPM)
- GPC5: (cell type enhanced, 5171.2 nCPM)
- SGK3: (cell type enhanced, 458.6 nCPM)
- SPC25: (group enriched, 65.3 nCPM)
- CA14: (group enriched, 170.1 nCPM)
- KCNJ4: (group enriched, 6.9 nCPM)
- ASNS: (cell type enhanced, 31.0 nCPM)
- COL28A1: (cell type enhanced, 444.0 nCPM)
- LIPC: (cell type enhanced, 70.1 nCPM)
- SCN1A: (cell type enhanced, 835.0 nCPM)
- EFR3B: (cell type enhanced, 207.7 nCPM)
- L1CAM: (cell type enhanced, 186.8 nCPM)
- GALNT13: (cell type enhanced, 1857.6 nCPM)
- PUF60 (poly(U) binding splicing factor 60): (cell type enhanced, 39.3 nCPM)
- KCTD7: (cell type enhanced, 87.5 nCPM)
- CRYBB3: (cell type enhanced, 6.0 nCPM)
- ARHGAP21: (cell type enhanced, 1074.9 nCPM)
- IL34: (cell type enhanced, 116.9 nCPM)
- ZNF35: (cell type enhanced, 12.8 nCPM)
- KCNJ2: (cell type enhanced, 159.0 nCPM)
- LRRC4C: (group enriched, 7307.0 nCPM)
- LDLRAD3: (cell type enhanced, 478.7 nCPM)
- SLC6A15: (group enriched, 64.1 nCPM)
- ADAMTSL2: (cell type enhanced, 95.4 nCPM)
- GAREM1 (GRB2 associated regulator of MAPK1 subtype 1): (cell type enhanced, 1824.3 nCPM)
- ZNF707: (group enriched, 5.9 nCPM)
- SLC15A5: (cell type enhanced, 10.7 nCPM)
- ATG4C: (group enriched, 481.7 nCPM)
- BDKRB2 (bradykinin receptor B2): (cell type enhanced, 2.8 nCPM)
- CACNA2D3: (cell type enhanced, 808.5 nCPM)
- PPAN: (group enriched, 7.5 nCPM)
- FSTL5: (cell type enhanced, 660.9 nCPM)
- KCNQ3: (cell type enhanced, 2144.3 nCPM)
- ANKS1B: (cell type enhanced, 2402.2 nCPM)
- BRINP3: (cell type enhanced, 1626.1 nCPM)
- RBM34: (cell type enhanced, 37.0 nCPM)
- SRCIN1: (cell type enhanced, 353.1 nCPM)
- GAL3ST1: (cell type enhanced, 70.8 nCPM)
- MCRIP1: (cell type enhanced, 27.7 nCPM)
- FGFR2: (group enriched, 1332.0 nCPM)
- MAPK4: (group enriched, 1914.2 nCPM)
- IFNAR2: (cell type enhanced, 51.1 nCPM)
- CA10: (cell type enhanced, 1923.7 nCPM)
- INPP5F: (cell type enhanced, 516.9 nCPM)
- PDZD9: (cell type enhanced, 4.0 nCPM)
- NAV3: (cell type enhanced, 2147.8 nCPM)
- TLCD4: (cell type enhanced, 70.9 nCPM)
- HLA-DMB: (cell type enhanced, 105.2 nCPM)
- NOL4: (cell type enhanced, 454.9 nCPM)
- NLGN4X: (cell type enhanced, 871.7 nCPM)
- OLFML2A: (cell type enhanced, 53.6 nCPM)
- SPRY2: (cell type enhanced, 133.5 nCPM)
- L3MBTL1: (group enriched, 34.5 nCPM)
- P2RY1: (cell type enhanced, 113.5 nCPM)
- KHDRBS3: (cell type enhanced, 873.7 nCPM)
- JPH4: (group enriched, 122.6 nCPM)
- C7orf25: (group enriched, 8.8 nCPM)
- SLC1A3: (cell type enriched, 5598.1 nCPM)
- VWA1: (cell type enhanced, 375.1 nCPM)
- NR2E1: (cell type enriched, 91.3 nCPM)
- NANOS3: (group enriched, 5.3 nCPM)
- CLEC9A: (group enriched, 114.4 nCPM)
- MT3: (cell type enriched, 516.6 nCPM)
- ARC: (cell type enhanced, 301.6 nCPM)
- CSPG4: (cell type enhanced, 101.9 nCPM)
- NPHP3: (group enriched, 139.8 nCPM)
- CYTL1: (group enriched, 77.7 nCPM)
- MGARP: (cell type enhanced, 352.9 nCPM)
- MRPS5: (cell type enhanced, 84.5 nCPM)
- ECE2: (group enriched, 43.8 nCPM)
- FKBPL: (cell type enhanced, 1.3 nCPM)
- MAN2B1: (cell type enhanced, 71.6 nCPM)
- ENSG00000261130: (cell type enhanced, 1.9 nCPM)
- PSEN2: (group enriched, 5.3 nCPM)
- ZFP57: (group enriched, 4.2 nCPM)
- CRYAB: (cell type enhanced, 3218.7 nCPM)
- DSCAM: (group enriched, 7951.4 nCPM)
- SEMA7A: (group enriched, 18.1 nCPM)
- KRABD2: (cell type enhanced, 32.7 nCPM)
- CHD7: (cell type enhanced, 483.9 nCPM)
- OPHN1: (cell type enhanced, 1264.0 nCPM)
- LRP11: (cell type enhanced, 27.0 nCPM)
- GDNF: (group enriched, 35.0 nCPM)
- ENSG00000283809: (cell type enhanced, 1.8 nCPM)
- OR2L5: (cell type enhanced, 12.8 nCPM)
- KAT2A: (cell type enhanced, 96.6 nCPM)
- ACP6: (cell type enhanced, 90.9 nCPM)
- ARSF: (cell type enhanced, 21.1 nCPM)
- LLGL1: (cell type enhanced, 22.4 nCPM)
- PTAFR: (cell type enhanced, 114.8 nCPM)
- PDE1C: (cell type enhanced, 1240.0 nCPM)
- MOSPD2: (cell type enhanced, 128.0 nCPM)
- SH3BGR (SH3 domain binding glutamate rich protein): (group enriched, 28.7 nCPM)
- APOLD1: (cell type enhanced, 240.5 nCPM)
- HECW2: (cell type enhanced, 585.5 nCPM)
- RAB43: (group enriched, 19.7 nCPM)
- SLC25A51: (group enriched, 27.8 nCPM)
- PCYT1B: (cell type enhanced, 74.9 nCPM)
- EEFSEC: (cell type enhanced, 93.0 nCPM)
- TCAF1: (cell type enhanced, 51.6 nCPM)
- LSM2: (cell type enhanced, 26.2 nCPM)
- FGL2: (group enriched, 614.1 nCPM)
- LAMA1: (cell type enhanced, 214.6 nCPM)
- ZFTRAF1: (group enriched, 59.9 nCPM)
- POLA2: (cell type enhanced, 22.7 nCPM)
- CYTH4: (cell type enhanced, 116.3 nCPM)
- MMP16: (cell type enriched, 2339.2 nCPM)
- DLL3: (group enriched, 49.3 nCPM)
- AMZ1: (cell type enhanced, 242.4 nCPM)
- SNTG1: (cell type enhanced, 2990.8 nCPM)
- TNRC6A: (cell type enhanced, 1092.7 nCPM)
- SCN7A: (cell type enriched, 1625.0 nCPM)
- FAIM2: (group enriched, 102.3 nCPM)
- B4GALNT4: (group enriched, 180.2 nCPM)
- SERF1A: (cell type enhanced, 2.2 nCPM)
- GDPD2: (cell type enhanced, 28.9 nCPM)
- WIF1: (cell type enriched, 3967.5 nCPM)
- PCDHGA2: (cell type enhanced, 1.9 nCPM)
- NKAIN3: (cell type enhanced, 2221.5 nCPM)
- ZBTB22: (group enriched, 5.4 nCPM)
- GPC3: (cell type enhanced, 224.9 nCPM)
- SMIM45 (small integral membrane protein 45): (group enriched, 8.9 nCPM)
- SFXN5: (cell type enhanced, 824.4 nCPM)
- AGAP6: (group enriched, 15.5 nCPM)
- RFFL: (cell type enhanced, 105.6 nCPM)
- GLYATL2: (cell type enhanced, 54.2 nCPM)
- SRPX: (cell type enhanced, 182.5 nCPM)
- ASIC1: (cell type enhanced, 106.3 nCPM)
- PCDHGA5: (group enriched, 8.2 nCPM)
- RAB4B: (group enriched, 57.6 nCPM)
- SCARF1 (scavenger receptor class F member 1): (group enriched, 19.5 nCPM)
- TRH: (cell type enriched, 256.5 nCPM)
- RING1 (ring finger protein 1): (cell type enhanced, 50.1 nCPM)
- PIP4K2A (phosphatidylinositol-5-phosphate 4-kinase type 2 alpha): (cell type enhanced, 2307.5 nCPM)
- RCBTB1: (cell type enhanced, 106.8 nCPM)
- ZEB2: (cell type enhanced, 1841.2 nCPM)
- GPR37L1: (group enriched, 209.8 nCPM)
- SEPTIN7: (cell type enhanced, 2033.4 nCPM)
- CRB2: (cell type enhanced, 74.5 nCPM)
- TMEM278: (cell type enhanced, 2.7 nCPM)
- PAM16 (presequence translocase associated motor 16): (cell type enhanced, 28.2 nCPM)
- PCDHGA9 (protocadherin gamma subfamily A, 9): (cell type enhanced, 1.9 nCPM)
- RASA4: (cell type enhanced, 17.9 nCPM)
- LONRF1: (cell type enhanced, 97.0 nCPM)
- RNF220: (group enriched, 2815.0 nCPM)
- PIK3C2A: (cell type enhanced, 967.2 nCPM)
- ADGRL1 (adhesion G protein-coupled receptor L1): (cell type enhanced, 66.5 nCPM)
- HPSE2: (cell type enhanced, 1765.3 nCPM)
- NGFR: (cell type enhanced, 157.1 nCPM)
- XKR6: (group enriched, 384.5 nCPM)
- ADGRA1: (cell type enhanced, 54.9 nCPM)
- MTHFD1L: (cell type enhanced, 648.4 nCPM)
- DUS4L: (cell type enhanced, 12.5 nCPM)
- FBXL7: (cell type enhanced, 1530.9 nCPM)
- IGFL4 (IGF like family member 4): (cell type enhanced, 19.1 nCPM)
- METRNL (meteorin like, glial cell differentiation regulator): (cell type enhanced, 26.5 nCPM)
- PDE1A: (cell type enhanced, 1141.7 nCPM)
- SLC35D2: (cell type enhanced, 144.2 nCPM)
- RASGRF2: (cell type enhanced, 423.9 nCPM)
- ELAPOR2: (cell type enhanced, 362.8 nCPM)
- NRXN3: (group enriched, 3111.2 nCPM)
- LRRC3B: (cell type enhanced, 443.4 nCPM)
- SEMA4D: (cell type enhanced, 483.4 nCPM)
- RAB33A (RAB33A, member RAS oncogene family): (cell type enhanced, 33.9 nCPM)
- AOAH (acyloxyacyl hydrolase): (cell type enhanced, 880.0 nCPM)
- LRCH2: (cell type enhanced, 69.8 nCPM)

Gene class: Elevated expression in Glial cells (cell type group)
